# TG(22:2(13Z,16Z)/18:3(6Z,9Z,12Z)/22:5(4Z,7Z,10Z,13Z,16Z))

Organism: Homo sapiens
Source: Harmonizome dataset HMDB Metabolites of Enzymes
Set type: metabolite
Association: protein-metabolite associations by manual literature curation
Measurement: association by literature curation

Genes (34):
PLB1, APOE, APOA4, P4HB, PNPLA3, PNLIP, LIPF, LIPA, MOGAT2, APOC3, PNLIPRP2, DGAT2, CEL, SLC27A1, PNLIPRP1, LIPG, LIPE, PNPLA4, CETP, CES1, CPT1B, DGAT1, MOGAT1, LIPC, LPL,
MTTP, APOA1, MOGAT3, CD36, CPT2, CPT1A, APOB, APOA5, MGLL

Link: http://www.hmdb.ca/metabolites/HMDB54503
